PMC8803922-41467 2022 28253 MOESM4 ESM.xlsx-RAS MAPK Core genes-ALK ALK
Homo sapiens, Enrichr library Rummagene kinases

Study: PMC8803922
Set type: gene sets mined from supplementary tables of open-access papers
Resource: https://rummagene.com/

Genes (29):
ARAF, BRAF, EGFR, ERBB2, ERBB3, ERBB4, FGFR1, FGFR2, FGFR3, FGFR4, HRAS, KIT, KRAS, MAP2K1, MAP2K2, MAPK1, MAPK3, MET, NF1, NRAS, NTRK1, NTRK2, NTRK3, PDGFRA, PDGFRB,
PTPN11, RAF1, RASA1, SOS1
